GO Biological Process Annotations 2025
Organism: Homo sapiens
Source: Harmonizome
curated annotations of genes with biological processes

positive regulation of telomeric loop disassembly: POT1, RTEL1
regulation of presynaptic membrane organization: APOE, CORIN
  Any process that modulates the frequency, rate or extent of presynaptic membrane organization. (Gene Ontology, GO_1901629)
UDP-glucuronate metabolic process: CSGALNACT1, UGDH
  The chemical reactions and pathways involving UDP-glucuronate, a substance composed of glucuronic acid in glycosidic linkage with uridine diphosphate. (Gene Ontology, GO_0046398)
regulation of terminal button organization: VPS35
  Any process that modulates the frequency, rate or extent of terminal button organization. (Gene Ontology, GO_2000331)
renal potassium excretion: CLN3
gamma-delta T cell differentiation: SOX13, TCF7
  The process in which a relatively unspecialized hemopoietic cell acquires specialized features of a gamma-delta T cell. A gamma-delta T cell is a T cell that expresses a gamma-delta T cell receptor complex. (Gene Ontology, GO_0042492)
copper ion transmembrane transport: ATP7A, ATP7B, SLC31A1
  The directed movement of copper cation across a membrane. (Gene Ontology, GO_0035434)
sperm mitochondrion organization: SPATA19
  A process that is carried out at the cellular level which results in the assembly, arrangement of constituent parts, or disassembly of sperm mitochondria; the process in which they take on their characteristic morphology; they are flattened, elongated, and arranged circumferentially into a tight helical coil around the tail-dense fibers of the mature sperm. (Gene Ontology, GO_0030382)
positive regulation of DNA catabolic process: BAX, IL6
  Any process that activates or increases the frequency, rate or extent of DNA catabolic process. (Gene Ontology, GO_1903626)
medium-chain fatty acid catabolic process: ABHD1, ABHD2, ABHD3, ACADM, GLYATL2
  The chemical reactions and pathways resulting in the breakdown of any fatty acid with a chain length of between C6 and C12. (Gene Ontology, GO_0051793)
medium-chain fatty-acyl-CoA metabolic process: ACOT7, ACSM2A, HSD17B4, NUDT19, NUDT7, NUDT8
  The chemical reactions and pathways involving medium-chain fatty-acyl-CoAs, any derivative of coenzyme A in which the sulfhydryl group is in a thioester linkage with a long-chain fatty-acyl group. A medium-chain fatty acid is a fatty acid with a chain length of between C6 and C12. (Gene Ontology, GO_0036112)
nucleolus organization: ACTR6, DDX11, RPS19, USP36
  A process that is carried out at the cellular level which results in the assembly, arrangement of constituent parts, or disassembly of the nucleolus. (Gene Ontology, GO_0007000)
selenocysteine metabolic process: SEPHS1, SEPHS2
  The chemical reactions and pathways involving selenocysteine, an essential component of glutathione peroxidase and some other proteins. (Gene Ontology, GO_0016259)
regulation of mitotic DNA damage checkpoint: MAP3K20, PPP1R10
nuclear polyadenylation-dependent mRNA catabolic process: PNPT1
  The chemical reactions and pathways occurring in the nucleus and resulting in the breakdown of a messenger RNA (mRNA) molecule, initiated by the enzymatic addition of a sequence of adenylyl residues (polyadenylation) at the 3' end the target mRNA. (Gene Ontology, GO_0071042)
rRNA import into mitochondrion: MRPL18, PNPT1, TSTD1
  The directed movement of rRNA, ribosomal ribonucleic acid, from the cytoplasm into a mitochondrion. (Gene Ontology, GO_0035928)
peripheral nervous system neuron axonogenesis: ISL1
  Generation of a long process from a neuron whose cell body resides in the peripheral nervous system. The axon carries action potential from the cell body towards target cells. (Gene Ontology, GO_0048936)
fatty acid derivative catabolic process: FITM2, SOAT1
  The chemical reactions and pathways resulting in the breakdown of fatty acid derivative. (Gene Ontology, GO_1901569)
inflammatory cell apoptotic process: CTSL, HCAR2, IL6, IRF3, PLEKHO2
  Any apoptotic process in an inflammatory cell, any cell participating in the inflammatory response to a foreign substance e.g. neutrophil, macrophage. (Gene Ontology, GO_0006925)
renal water retention: AVPR2
B cell adhesion: CD209
regulation of phospholipid biosynthetic process: ABCA2, CHORDC1, FABP3, SYCP2, XBP1
  Any process that modulates the frequency, rate or extent of the chemical reactions and pathways resulting in the formation of phospholipids. (Gene Ontology, GO_0071071)
regulation of AIM2 inflammasome complex assembly: GBP2, GBP5, IFI16, PYDC5, TRIM11
positive regulation of integrin biosynthetic process: AREG, NOX1, TGFB2
  Any process that activates or increases the frequency, rate or extent of the chemical reactions and pathways resulting in the formation of integrins. (Gene Ontology, GO_0045726)
response to iron ion starvation: DELE1, EIF2AK1, HFE
rhombomere 5 structural organization: EGR2
trans-synaptic signaling by endocannabinoid: DAGLA
GDF15-GFRAL signaling pathway: GDF15, GFRAL, RET
negative regulation of RNA metabolic process: FCN3, KAT2B, NRDE2, NUDT16
  Any process that stops, prevents, or reduces the frequency, rate or extent of the chemical reactions and pathways involving RNA. (Gene Ontology, GO_0051253)
regulation of translational frameshifting: RACK1, SHFL
